ARNT2 (aryl hydrocarbon receptor nuclear translocator 2)
Homo sapiens, ChEA3 tissue library, adipose

Content: genes co-expressed with the factor in samples of this tissue

Co-expressed genes (300):
PTK7, RAI14, P4HA2, CREB3L1, FLNC, VDR, DDAH1, AJUBA, FKBP10, ERCC2, THSD4, PPFIA4, BASP1, MRC2, TENM2, LOX, LAYN, HHIPL1, CSDC2, P3H3, ALPK2, SHROOM3, TPM4, TMEM98, KIF3C,
COL5A1, HIF1A, NCS1, CKAP4, SERPINH1, EMILIN1, SEC24D, FN1, CEMIP, DEPDC7, MEIS3, GPR176, LOXL2, QSOX1, PDIA5, CERCAM, GARS1, CALU, PYCR1, CLSTN1, MTHFD2, MICAL2, RAB15, PTTG1IP, IGF2BP2,
RAB11FIP5, TPM2, ROR2, SH3BP4, CNN2, COL1A2, CNTNAP1, SPOCK1, PLOD1, SPEG, MTHFD1L, DRAM1, PIP5K1A, MEX3A, P4HA1, TRPV4, KDM5B, MBOAT2, SOX12, ERFE, NRSN2, PRKCA, RUNX2, CCDC8, TSPAN5,
ZSWIM4, SCN8A, CHD3, GOLM1, TPBG, POFUT2, P3H4, GALNT10, PTX3, TLCD3A, SLC16A3, FHL3, ULBP1, LRP12, LOXL1, CBS, VASN, P3H1, SCRN1, TMEM171, COL1A1, MYOF, C9orf50, P4HB, PDLIM7,
AFAP1, LRRC42, NXN, FAP, RPL29P19, TMED3, SORCS2, LMO7, ARMCX2, ARSJ, SCARF2, GPX8, IKBIP, CHPF2, GRIN2D, ANTXR1, STT3A, ASPHD1, TRAM2, HCN2, THBS1, SMYD3, RAB34, CAVIN4, PDLIM4,
ZNF668, WNK4, SLC7A1, GAS6, UCK2, CCN1, ULBP2, C12orf75, RECK, CLEC11A, B3GNT9, MFAP2, FBXW8, TEAD3, PLOD3, KCTD17, ACTG1, SLC2A10, GLI2, DENND2B, FOXD1, PRR16, MINAR1, EVA1A, FRMD6,
DKK3, BGN, TCEAL3, EPS8L2, FAM3C2P, NREP, CCDC136, COL3A1, SLC6A9, GANAB, SEC61A1, NT5DC2, MMP14, NAT14, JPT1, MAGED1, PODNL1, LMAN1, GSDME, PLIN3, SLC7A5, AGRN, ADM2, TMEM263, CDH11,
TGFB1I1, B4GALT4, FBLIM1, DZIP1, MARCHF4, KISS1, CHAC1, RCN1, FKBP11, COL6A2, P4HA3, NIBAN2, SLC35B2, EPHB3, FZD2, BAX, YEATS2, OSTC, ERBB2, ACTN1, CDH2, JAM3, CHST14, BRSK1, APBA2,
POSTN, PVR, PTGS1, RCC2, IER5L, EFEMP2, EVC, TUSC3, MNMIP1, TMEM240, MARVELD1, RCN3, GPSM1, NEK6, RELL2, GALNT5, SMARCA1, GNB4, ITM2C, PCDHGA12, CALD1, HSPB3, KLF16, ALDH18A1, CPLANE2,
MYDGF, SHMT2, PLXNA1, GRAMD2B, ASNS, UBE2Z, CANT1, SSTR1, ALDH1L2, CTPS1, MTX1LP, AMPD2, MEAK7, GLIS3, RP11-495P10.9, RGS7, TGFBI, REXO2, POGLUT2, DDOST, ANKRD34A, HEG1, CCDC74A, NOTUM, MTCL1,
SDC4, SARDH, KDELR2, MBOAT7, TRPC4, BCAT1, TNFRSF12A, CBARP, KIF26B, MIF, SLC38A1, MYO1E, KCNK2, GALNT2, CDK14, PRAF2, TENM3, ADAM19, SLC38A2, CCBE1, ADAM10, PRKD1, SAP30, ENO2, MARS1,
SSH1, PCOLCE, WDR1, PDIA3, WEE1, PANX2, SLC2A1, MAMSTR, C8orf88, CARM1, SLC12A8, RAB3B, FZD7, SGMS2, EXT1, MGARP, MAGED4B, COPB2, DSP, PCDHGB5, KIRREL3, EXTL1, ELK1, LTBP2, ADAM9
